resistance to chemicals: decreased (Micafungin)
Candida albicans SC5314, Candida Genome Database phenotype annotations

Parent terms: is a resistance to chemicals: decreased

Genes whose perturbation gives this phenotype (1):
- MTS1 (Mts1p): null, homozygous diploid, classical genetics PMID:20019081
